Organism: Homo sapiens
Source: Harmonizome dataset GO Cellular Component Annotations 2015
Set type: cellular component

Genes (54):
- TNK2 (tyrosine kinase non receptor 2)
- OCRL (OCRL inositol polyphosphate-5-phosphatase)
- VLDLR (very low density lipoprotein receptor)
- CEMIP (cell migration inducing hyaluronidase 1)
- LRP12 (LDL receptor related protein 12)
- EPN1 (epsin 1)
- MYO6 (myosin VI)
- TF (transferrin)
- HSPD1 (heat shock protein family D (Hsp60) member 1)
- EPN3 (epsin 3)
- NECAP1 (NECAP endocytosis associated 1)
- ITSN1 (intersectin 1)
- ACKR3 (atypical chemokine receptor 3)
- RAMP2 (receptor activity modifying protein 2)
- CLTCL1 (clathrin heavy chain like 1)
- AAK1 (AP2 associated kinase 1)
- CTTN (cortactin)
- DNM1L (dynamin 1L)
- SH3BP4 (SH3 domain binding protein 4)
- LRP10 (LDL receptor related protein 10)
- ARRB2 (arrestin beta 2)
- NECAP2 (NECAP endocytosis associated 2)
- SGIP1 (SH3GL interacting endocytic adaptor 1)
- APP (amyloid beta precursor protein)
- EPS15 (epidermal growth factor receptor pathway substrate 15)
- LRP1 (LDL receptor related protein 1)
- LRP3 (LDL receptor related protein 3)
- SNAP91 (synaptosome associated protein 91)
- AP1S2 (adaptor related protein complex 1 subunit sigma 2)
- TFRC (transferrin receptor)
- DNM2 (dynamin 2)
- REPS1 (RALBP1 associated Eps domain containing 1)
- LRP2 (LDL receptor related protein 2)
- EPS15L1 (epidermal growth factor receptor pathway substrate 15 like 1)
- SLC2A4 (solute carrier family 2 member 4)
- AP4E1 (adaptor related protein complex 4 subunit epsilon 1)
- AP4B1 (adaptor related protein complex 4 subunit beta 1)
- PICALM (phosphatidylinositol binding clathrin assembly protein)
- ARRB1 (arrestin beta 1)
- AP1S1 (adaptor related protein complex 1 subunit sigma 1)
- SELE (selectin E)
- FCHO2 (FCH and mu domain containing endocytic adaptor 2)
- ATAT1 (alpha tubulin acetyltransferase 1)
- FNBP1 (formin binding protein 1)
- HIP1R (huntingtin interacting protein 1 related)
- CUBN (cubilin)
- FCHO1 (FCH and mu domain containing endocytic adaptor 1)
- DAB2 (DAB adaptor protein 2)
- AP4M1 (adaptor related protein complex 4 subunit mu 1)
- SORT1 (sortilin 1)
- AP4S1 (adaptor related protein complex 4 subunit sigma 1)
- AP1S3 (adaptor related protein complex 1 subunit sigma 3)
- LDLR (low density lipoprotein receptor)
- RAB35 (RAB35, member RAS oncogene family)

Gene set: coated pit
A part of the endomembrane system in the form of an invagination of a membrane upon which a clathrin coat forms, and that can be converted by vesicle budding into a clathrin-coated vesicle. Coated pits form on the plasma membrane, where they are involved in receptor-mediated selective transport of many proteins and other macromolecules across the cell membrane, in the trans-Golgi network, and on some endosomes. (Gene Ontology, GO_0005905)
Link: http://amigo.geneontology.org/amigo/term/GO:0005905
